GO Biological Process Annotations
Organism: Homo sapiens
Source: Harmonizome
curated annotations of genes with biological processes

positive regulation of nlrp3 inflammasome complex assembly: ATAT1
  Any process that activates or increases the frequency, rate or extent of NLRP3 inflammasome complex assembly. (Gene Ontology, GO_1900227)
glycine betaine metabolic process: ALDH7A1, CHDH
  The chemical reactions and pathways involving glycine betaine, N-trimethylglycine. (Gene Ontology, GO_0031455)
apoptotic process involved in heart morphogenesis: CCN1, HAND2, NKX2-5
  Any apoptotic process that contributes to the shaping of the heart. (Gene Ontology, GO_0003278)
5s class rrna transcription from rna polymerase iii type 1 promoter: GTF3C1, GTF3C2, GTF3C3, GTF3C4, GTF3C5, GTF3C6
  The synthesis of 5S ribosomal RNA (rRNA), or an equivalent rRNA, from a DNA template by RNA polymerase III (Pol III), originating at a type 1 RNA polymerase III promoter. (Gene Ontology, GO_0042791)
regulation of planar cell polarity pathway involved in pericardium morphogenesis: LRP6
  Any process that modulates the frequency, rate or extent of planar cell polarity pathway involved in pericardium morphogenesis. (Gene Ontology, GO_2000165)
regulation of histone h3-k27 trimethylation: ASXL2
  Any process that modulates the frequency, rate or extent of histone H3-K27 trimethylation. (Gene Ontology, GO_1902464)
negative regulation of mesenchymal cell proliferation involved in lung development: NFIB, PHF14
  Any process that stops, prevents or reduces the frequency, rate or extent of mesenchymal cell proliferation involved in lung development. (Gene Ontology, GO_2000791)
neuronal-glial interaction involved in cerebral cortex radial glia guided migration: LAMB1
  The changes in adhesion between neuronal cells and glial cells as a component of the process of cerebral cortex glial-mediated radial cell migration. (Gene Ontology, GO_0021812)
positive regulation of maintenance of sister chromatid cohesion: NSMCE2, SMC5
  Any process that increases the extent to which the association between sister chromatids of a replicated chromosome is maintained. (Gene Ontology, GO_0034093)
regulation of translation by machinery localization: PADI6
  Any process in which proteins and protein complexes involved in translation are transported to, or maintained in, a specific location. (Gene Ontology, GO_0043143)
regulation of systemic arterial blood pressure by aortic arch baroreceptor feedback: ASIC2
  The process that modulates blood pressure by sensing the amount of stretch occurring in the aorta and responding to the input via central nervous system control. (Gene Ontology, GO_0003026)
negative regulation of chloride transport: ANO9
  Any process that stops, prevents or reduces the frequency, rate or extent of chloride transport. (Gene Ontology, GO_2001226)
antigen processing and presentation, endogenous lipid antigen via mhc class ib: CD1D
  The process in which an antigen-presenting cell expresses lipid antigen of endogenous origin in association with an MHC class Ib protein complex on its cell surface. Class Ib here refers to non-classical class I molecules, such as those of the CD1 family. (Gene Ontology, GO_0048006)
positive regulation of cell proliferation involved in kidney development: EGR1, LIN28A, MYC, PDGFB, SERPINB7
  Any process that activates or increases the frequency, rate or extent of cell proliferation involved in kidney development. (Gene Ontology, GO_1901724)
nuclear retention of unspliced pre-mrna at the site of transcription: EXOSC10
  The process involved in retention of incorrectly or incompletely spliced pre-mRNA within the nucleus at the site of transcription. (Gene Ontology, GO_0071048)
regulation of antigen processing and presentation of peptide antigen via mhc class i: ABCB5, TAP2, TAPBPL
  Any process that modulates the frequency, rate, or extent of antigen processing and presentation of peptide antigen via MHC class I. (Gene Ontology, GO_0002589)
negative regulation of calcineurin-nfat signaling cascade: ATP2B4, CHP1, CMYA5, PRNP
  Any process that stops, prevents, or reduces the frequency, rate or extent of the calcineurin-NFAT signaling cascade. (Gene Ontology, GO_0070885)
enzyme active site formation via l-cysteine persulfide: MOCS3
  The modification of peptidyl-cysteine to form peptidyl-L-cysteine persulfide. A persulfurated cysteine promotes active site reactivity in Azotobacter vinelandii Rhodanese. (Gene Ontology, GO_0018192)
positive regulation of antimicrobial peptide production: NOD2
  Any process that activates or increases the frequency, rate, or extent of antimicrobial peptide production. (Gene Ontology, GO_0002225)
positive regulation of tyrosine 3-monooxygenase activity: PARK7
  Any process that activates or increases the frequency, rate or extent of tyrosine 3-monooxygenase activity. (Gene Ontology, GO_1903178)
positive regulation of blood microparticle formation: CD36
  Any process that activates or increases the frequency, rate or extent of blood microparticle formation. (Gene Ontology, GO_2000334)
positive regulation of canonical wnt signaling pathway involved in cardiac muscle cell fate commitment: RBPJ
  Any process that activates or increases the frequency, rate or extent of canonical Wnt signaling pathway involved in cardiac muscle cell fate commitment. (Gene Ontology, GO_1901297)
positive regulation of serine-type endopeptidase activity: CR1
  Any process that activates or increases the frequency, rate or extent of serine-type endopeptidase activity. (Gene Ontology, GO_1900005)
dna double-strand break processing involved in repair via single-strand annealing: RAD52, RBBP8, SLX4
  The 5' to 3' exonucleolytic resection of the DNA at the site of the break to form a 3' single-strand DNA overhang that results in the repair of a double strand break via single-strand annealing. (Gene Ontology, GO_0010792)
positive regulation of notch signaling pathway involved in heart induction: MESP1
  Any process that activates or increases the frequency, rate or extent of the series of molecular signals initiated by binding of an extracellular ligand to a Notch receptor on the surface of the target cell that contributes to heart induction. (Gene Ontology, GO_0035481)
response to corticotropin-releasing hormone: CRHR1, CRHR2
  Any process that results in a change in state or activity of a cell or an organism (in terms of movement, secretion, enzyme production, gene expression, etc.) as a result of a corticotropin-releasing hormone stimulus. Corticotropin-releasing hormone is a peptide hormone involved in the stress response. (Gene Ontology, GO_0043435)
planar dichotomous subdivision of terminal units involved in lung branching morphogenesis: CELSR1, VANGL2
  The process in which a lung bud bifurcates parallel to the plane of the previous bud. (Gene Ontology, GO_0060489)
negative regulation of complement activation, classical pathway: C4BPA, C4BPB, CR1
  Any process that stops, prevents, or reduces the frequency, rate or extent of complement activation by the classical pathway. (Gene Ontology, GO_0045959)
dosage compensation by inactivation of x chromosome: BRCA1, EIF1, EXOSC10, RLIM, SMCHD1, UPF1
  Compensating for the two-fold variation in X-chromosome:autosome ratios between sexes by a global inactivation of all, or most of, the genes on one of the X-chromosomes in the XX sex. (Gene Ontology, GO_0009048)
serine phosphorylation of stat3 protein: CDK5, CDK5R1, IL24, NLK
  The process of introducing a phosphate group to a serine residue of the STAT3 protein. (Gene Ontology, GO_0033136)
